# negative regulation of neuron differentiation

Organism: Canis lupus familiaris
Source: Gene Ontology annotations
Aspect: biological process
Evidence codes: IBA biological aspect of ancestor; IEA electronic annotation

Any process that stops, prevents, or reduces the frequency, rate or extent of neuron differentiation.

Genes annotated directly (2):
- LOC100682666 (RE1-silencing transcription factor-like): involved in, IBA; IEA
- REST (RE1 silencing transcription factor): involved in, IBA; IEA

Genes annotated directly: involved in, IEA (11):
ASCL1, BMP7, CALR, CDK5RAP2, CNTN4, DIXDC1, DTX1, MED1, PTBP1, SIX3, TUNAR

Further genes annotated to more specific terms (6):
B2M, HES5, DLX1, POU4F2, SOX9, WNT3A

Identifier: GO:0045665
Synonyms: down regulation of neuron differentiation; down-regulation of neuron differentiation; downregulation of neuron differentiation
Parent terms: is a negative regulation of cell differentiation; is a regulation of neuron differentiation
Regulates: negatively regulates neuron differentiation
Child terms with annotated genes: negative regulation of mechanoreceptor differentiation (1); negative regulation of photoreceptor cell differentiation (2); negative regulation of amacrine cell differentiation (1); negative regulation of dopaminergic neuron differentiation (1); negative regulation of forebrain neuron differentiation (1)
